GO term: deubiquitinase activator activity
Species: Danio rerio
Database: Gene Ontology annotations
Description: Binds to and increases the activity of a deubiquitinase.
Identifier: GO:0035800
Parent terms: is a peptidase activator activity
Aspect: molecular function
Evidence codes: IBA biological aspect of ancestor; ISS sequence or structural similarity

Genes annotated directly (4):
- wdr48b (WD repeat domain 48b): enables, ISS
- wdr20b (WD repeat domain 20b): enables, IBA
- wdr20a (WD repeat domain 20a): enables, IBA
- zmp:0000000529 (zmp:0000000529): enables, IBA
